# MP:0000652 enlarged sebaceous gland

Organism: Mus musculus
Source: Enrichr library MGI Mammalian Phenotype 2017
Set type: genes associated with a phenotype

Genes (14):
- Barx2 (BarH-like homeobox 2)
- Rhbdf2 (rhomboid 5 homolog 2)
- Elovl3 (ELOVL fatty acid elongase 3)
- Sox21 (SRY (sex determining region Y)-box 21)
- Sp6 (trans-acting transcription factor 6)
- Zdhhc21 (zinc finger, DHHC domain containing 21)
- Acer1 (alkaline ceramidase 1)
- Ercc2 (excision repair cross-complementing rodent repair deficiency, complementation group 2)
- Krt71 (keratin 71)
- Gjb6 (gap junction protein, beta 6)
- Krt25 (keratin 25)
- Cers4 (ceramide synthase 4)
- Krt10 (keratin 10)
- Cbs (cystathionine beta-synthase)
